Gene list: Abnormal Fat Cell Morphology MP:0009115
Species: Mus musculus
Database: Enrichr library MGI Mammalian Phenotype Level 4 2024
Set type: genes associated with a phenotype
Resource: http://www.informatics.jax.org/

Genes (36):
- Abcg1 (ATP binding cassette subfamily G member 1)
- Aebp1 (AE binding protein 1)
- Apoe (apolipoprotein E)
- Arid5b (AT-rich interaction domain 5B)
- Bglap (bone gamma carboxyglutamate protein)
- Cav1 (caveolin 1, caveolae protein)
- Cavin2 (caveolae associated 2)
- Cbl (Cbl proto-oncogene)
- Cebpa (CCAAT/enhancer binding protein alpha)
- Cidec (cell death-inducing DFFA-like effector c)
- Clec11a (C-type lectin domain family 11, member a)
- Crh (corticotropin releasing hormone)
- Dmbx1 (diencephalon/mesencephalon homeobox 1)
- Ebf2 (early B cell factor 2)
- Eif6 (eukaryotic translation initiation factor 6)
- Ercc2 (excision repair cross-complementing rodent repair deficiency, complementation group 2)
- Gdf3 (growth differentiation factor 3)
- Id4 (inhibitor of DNA binding 4)
- Jdp2 (Jun dimerization protein 2)
- Lep (leptin)
- Lipe (lipase E, hormone sensitive type)
- Lpin1 (lipin 1)
- Mapk8 (mitogen-activated protein kinase 8)
- Mir188 (microRNA 188)
- Pde3b (phosphodiesterase 3B, cGMP-inhibited)
- Pik3r1 (phosphoinositide-3-kinase regulatory subunit 1)
- Pnpla3 (patatin-like phospholipase domain containing 3)
- Pnrc2 (proline-rich nuclear receptor coactivator 2)
- Ppard (peroxisome proliferator activator receptor delta)
- Pparg (peroxisome proliferator activated receptor gamma)
- Ppargc1a (peroxisome proliferative activated receptor, gamma, coactivator 1 alpha)
- Ppargc1b (peroxisome proliferative activated receptor, gamma, coactivator 1 beta)
- Ptpn1 (protein tyrosine phosphatase, non-receptor type 1)
- Reep1 (receptor accessory protein 1)
- Serpina12 (serine (or cysteine) peptidase inhibitor, clade A (alpha-1 antiproteinase, antitrypsin), member 12)
- Spart (spartin)
